abolished rDNA separation
Schizosaccharomyces pombe, PomBase single-locus phenotype annotations

A cellular process phenotype observed in the vegetative growth phase of the life cycle in which mitotic sister chromatid separation does not occur at the rDNA repeat regions. The remainder of the sister chromatids may or may not separate.

Identifier: FYPO:0004508
Synonyms: abolished mitotic sister chromatid separation at rDNA; abolished rDNA separation during mitosis; abolished rDNA separation during vegetative growth; abolished ribosomal DNA separation
Parent terms: is a abnormal rDNA separation

Genes whose perturbation gives this phenotype (1):
- cut14 (condensin complex SMC subunit Smc2): cut14-208 (amino_acid_mutation, Not assayed or wild type, microscopy) PMID:18362178
